Organism: Homo sapiens
Source: Gene Ontology annotations
Aspect: molecular function
Evidence codes: IBA biological aspect of ancestor; IDA direct assay; IEA electronic annotation; IPI physical interaction; ISS sequence or structural similarity

Genes annotated directly (15):
- NOP56 (NOP56 ribonucleoprotein): enables, IDA PMID:17636026; IEA; IBA
- NUFIP1 (nuclear FMR1 interacting protein 1): contributes to, IDA PMID:17636026
- NUDT4 (nudix hydrolase 4): enables, ISS
- DDX21 (DExD-box helicase 21): enables, IDA PMID:25470060
- NOP14 (NOP14 nucleolar protein): enables, ISS
- NOP10 (NOP10 ribonucleoprotein): enables, IEA
- SNU13 (small nuclear ribonucleoprotein 13): contributes to, IDA PMID:17636026
- NUDT1 (nudix hydrolase 1): enables, ISS; IEA
- NUDT16L1 (nudix hydrolase 16 like 1): enables, IDA PMID:18820299; IDA PMID:21070968; IBA
- NUDT5 (nudix hydrolase 5): enables, ISS; IEA
- NUDT16 (nudix hydrolase 16): enables, IDA PMID:18820299; IDA PMID:21337011; IBA
- NOP58 (NOP58 ribonucleoprotein): enables, IDA PMID:17636026; IEA; IBA
- SDE2 (spliceosome associated SDE2): enables, IDA PMID:34365507; IBA
- UTP6 (UTP6 small subunit processome component): enables, IEA
- NUDT7 (nudix hydrolase 7): enables, ISS; IEA

Genes annotated directly: enables, IBA (6):
- BYSL (bystin like)
- HEATR1 (HEAT repeat containing 1)
- IMP3 (IMP U3 small nucleolar ribonucleoprotein 3)
- IMP4 (IMP U3 small nucleolar ribonucleoprotein 4)
- SF3A3 (splicing factor 3a subunit 3)
- WDR3 (WD repeat domain 3)

Complexes and other annotated entities (1):
- MPP10 complex: enables, IPI PMID:12655004

Further genes annotated to more specific terms (11):
UTP25, NHP2, TBL3, XRCC5, RRP9, PDCD11, GAR1, DKC1, ISG20, PRKDC, DHX37

GO term: snoRNA binding
Binding to a small nucleolar RNA.
Identifier: GO:0030515
Parent terms: is a RNA binding
Child terms with annotated genes: U3 snoRNA binding (11); box C/D sno(s)RNA binding (1); box H/ACA snoRNA binding (4)
